autosomal dominant tubulointerstitial kidney disease 6
Mus musculus, Alliance of Genome Resources disease annotations

An autosomal dominant tubulointerstitial kidney disease characterized by the onset of slowly progressive chronic renal failure beginning in mid-to-late adulthood that has material basis in heterozygous mutation in the APOA4 gene on chromosome 11q23.

Identifier: DOID:0061121
Synonyms: ADTKD6; APOA4-related disorder
Parent terms: is a autosomal dominant tubulointerstitial kidney disease
Evidence codes: IEA electronic annotation

Associated genes (1):
- Apoa4 (apolipoprotein A-IV): implicated via orthology, IEA based on APOA4 (Hsa)
